Organism: Candida tropicalis MYA-3404
Source: Gene Ontology annotations
Aspect: cellular component
Evidence codes: IEA electronic annotation

Genes annotated directly (1):
- CTRG_01957: part of, IEA

GO term: proteasome regulatory particle
A multisubunit complex, which caps one or both ends of the proteasome core complex. This complex recognizes and unfolds ubiquitinated proteins, and translocates them to the proteasome core complex.
Identifier: GO:0005838
Synonyms: PA700-dependent proteasome activator
Parent terms: is a protein-containing complex; part of proteasome accessory complex
